EBC1
Homo sapiens, Harmonizome dataset CCLE Cell Line Gene Mutation Profiles

A immortal human cell line cell that has the characteristics: Human lung squamous cell carcinoma cell line. TKG0481(Deposited from Tohoku Univ.). (Cell Line Ontology, CLO_0050039)

Set type: cell line
Association: gene-cell line associations by mutation of gene in cell line
Measurement: gene mutation by hybrid capture sequencing

Genes (103):
- ACACB (acetyl-CoA carboxylase beta)
- ADAM28 (ADAM metallopeptidase domain 28)
- ADGRB1 (adhesion G protein-coupled receptor B1)
- ADGRG4 (adhesion G protein-coupled receptor G4)
- AKAP12 (A-kinase anchoring protein 12)
- ALPK2 (alpha kinase 2)
- ATM (ATM serine/threonine kinase)
- BAD (BCL2 associated agonist of cell death)
- BTG1 (BTG anti-proliferation factor 1)
- CACNB2 (calcium voltage-gated channel auxiliary subunit beta 2)
- CDC42BPA (CDC42 binding protein kinase alpha)
- CDK11B (cyclin dependent kinase 11B)
- CHD5 (chromodomain helicase DNA binding protein 5)
- CLTCL1 (clathrin heavy chain like 1)
- COL3A1 (collagen type III alpha 1 chain)
- CREB3L2 (cAMP responsive element binding protein 3 like 2)
- CTNNA2 (catenin alpha 2)
- DACH1 (dachshund family transcription factor 1)
- DDR2 (discoidin domain receptor tyrosine kinase 2)
- DGKB (diacylglycerol kinase beta)
- DNAH8 (dynein axonemal heavy chain 8)
- DST (dystonin)
- ECM1 (extracellular matrix protein 1)
- EDN1 (endothelin 1)
- EIF2AK4 (eukaryotic translation initiation factor 2 alpha kinase 4)
- EPHA4 (EPH receptor A4)
- EPHB6 (EPH receptor B6)
- FBN1 (fibrillin 1)
- FLI1 (Fli-1 proto-oncogene, ETS transcription factor)
- FOXP1 (forkhead box P1)
- GPR137 (G protein-coupled receptor 137)
- GRIA3 (glutamate ionotropic receptor AMPA type subunit 3)
- GRIN2B (glutamate ionotropic receptor NMDA type subunit 2B)
- GRK4 (G protein-coupled receptor kinase 4)
- GSDME (gasdermin E)
- GUCY2C (guanylate cyclase 2C)
- HIF1A (hypoxia inducible factor 1 subunit alpha)
- HSF1 (heat shock transcription factor 1)
- HSP90B1 (heat shock protein 90 beta family member 1)
- IL2 (interleukin 2)
- ILK (integrin linked kinase)
- IRS2 (insulin receptor substrate 2)
- ITPR2 (inositol 1,4,5-trisphosphate receptor type 2)
- KMT2A (lysine methyltransferase 2A)
- KMT2C (lysine methyltransferase 2C)
- KPNA5 (karyopherin subunit alpha 5)
- LMTK1 (lemur tail kinase 1)
- LRP1B (LDL receptor related protein 1B)
- LSP1 (lymphocyte specific protein 1)
- MAML3 (mastermind like transcriptional coactivator 3)
- MAP2K1 (mitogen-activated protein kinase kinase 1)
- MAP3K1 (mitogen-activated protein kinase kinase kinase 1)
- MAP3K14 (mitogen-activated protein kinase kinase kinase 14)
- MAPK15 (mitogen-activated protein kinase 15)
- MARK2 (microtubule affinity regulating kinase 2)
- MLLT3 (MLLT3 super elongation complex subunit)
- MOS (MOS proto-oncogene, serine/threonine kinase)
- MYLK (myosin light chain kinase)
- NAV3 (neuron navigator 3)
- NCAM1 (neural cell adhesion molecule 1)
- NEK1 (NIMA related kinase 1)
- NEK3 (NIMA related kinase 3)
- NFIA (nuclear factor I A)
- NLRP10 (NLR family pyrin domain containing 10)
- NR1H2 (nuclear receptor subfamily 1 group H member 2)
- NUP98 (nucleoporin 98 and 96 precursor)
- NYNRIN (NYN domain and retroviral integrase containing)
- PALB2 (partner and localizer of BRCA2)
- PAPPA (pappalysin 1)
- PCDH15 (protocadherin related 15)
- PDE4DIP (phosphodiesterase 4D interacting protein)
- PDGFRA (platelet derived growth factor receptor alpha)
- PDK4 (pyruvate dehydrogenase kinase 4)
- PIK3R2 (phosphoinositide-3-kinase regulatory subunit 2)
- PLCG1 (phospholipase C gamma 1)
- PLCG2 (phospholipase C gamma 2)
- PMS1 (PMS1 homolog 1, mismatch repair system component)
- PRAG1 (PEAK1 related, kinase-activating pseudokinase 1)
- PRKACB (protein kinase cAMP-activated catalytic subunit beta)
- PRKCA (protein kinase C alpha)
- PRKDC (protein kinase, DNA-activated, catalytic subunit)
- PTK6 (protein tyrosine kinase 6)
- PTPRD (protein tyrosine phosphatase receptor type D)
- RECQL4 (RecQ like helicase 4)
- REM1 (RRAD and GEM like GTPase 1)
- RIPK2 (receptor interacting serine/threonine kinase 2)
- RXRA (retinoid X receptor alpha)
- SCD5 (stearoyl-CoA desaturase 5)
- SCRIB (scribble planar cell polarity protein)
- SEPTIN3 (septin 3)
- SORL1 (sortilin related receptor 1)
- STK31 (serine/threonine kinase 31)
- TAOK3 (TAO kinase 3)
- TET2 (tet methylcytosine dioxygenase 2)
- TG (thyroglobulin)
- TLR4 (toll like receptor 4)
- TMEM123 (transmembrane protein 123)
- TNNI3K (TNNI3 interacting kinase)
- TP53 (tumor protein p53)
- TP63 (tumor protein p63)
- TRPS1 (transcriptional repressor GATA binding 1)
- TTN (titin)
- VEGFC (vascular endothelial growth factor C)
